MGAM
Homo sapiens, Harmonizome dataset Pathway Commons Protein-Protein Interactions

maltase-glucoamylase. This gene encodes maltase-glucoamylase, which is a brush border membrane enzyme that plays a role in the final steps of digestion of starch. The protein has two catalytic sites identical to those of sucrase-isomaltase, but the proteins are only 59% homologous. Both are members of glycosyl hydrolase family 31, which has a variety of substrate specificities. [provided by RefSeq, Jul 2008] (NCBI Entrez Gene Database, 8972)

Link: http://www.ncbi.nlm.nih.gov/gene/8972
Set type: interacting protein
Association: protein-protein associations from low-throughput or high-throughput protein-protein interaction data
Measurement: association by data aggregation

Genes (4):
GCG, GHRL, NCF1, UBC
